Disease: choroidal sclerosis
Species: Homo sapiens
Database: Rat Genome Database disease ontology annotations
Identifier: DOID:980
Synonyms: CACD; CACD1; central areolar choroidal dystrophy; central areolar choroidal dystrophy 1; central areolar choroidal sclerosis; choroidal degenerations
Parent terms: is a choroid disease; is a eye degenerative disease
Child terms with annotated genes: hereditary choroidal atrophy (1)
Evidence codes: EXP inferred from experiment; IAGP association of genotype and phenotype

Genes annotated directly (3):
- GUCY2D (guanylate cyclase 2D, retinal): EXP from CTD; IAGP from OMIM; IAGP from ClinVar PMID:10766140; 4 more
- EYS (EGF-like photoreceptor maintenance factor): IAGP from ClinVar PMID:17576681
- PRPH2 (peripherin 2): IAGP PMID:16832026; IAGP from ClinVar PMID:25741868; IAGP PMID:8644804
